Structure: embryonic midgut constriction 1
Species: Drosophila melanogaster
Database: Alliance of Genome Resources curated wild-type expression
Description: Third, and final, of the midgut constrictions to form, doing so during early stage 16 anterior to the midgut constriction 2.
Identifier: FBbt:00000458
Synonyms: anterior constriction
Parent terms: is a embryonic midgut constriction

Genes expressed here (6):
- kay (kayak): (embryonic stage 16, RNA in situ) PMID:12701108; (embryonic stage 13, RNA in situ) PMID:12701108; 2 more
- Antp (Antennapedia): (embryonic stage 15, immunohistochemistry) PMID:1983114
- hth (homothorax): (embryonic stage, RNA in situ) PMID:9346235; (embryonic stage, in situ reporter) PMID:9346235
- Ama (Amalgam): (embryonic stage 14, RNA in situ) PMID:10970840; (embryonic stage 15, RNA in situ) PMID:10970840; 1 more
- Zip89B (Zinc/iron regulated transporter-related protein 89B): (third instar larval stage, in situ reporter) PMID:26545796
- tkv (thickveins): (embryonic stage, RNA in situ) PMID:7958946
